# heparan sulfate 2-O-sulfotransferase activity (GO:0004394)

Organism: Homo sapiens
Source: miEAA, GO Annotations indirect mature

microRNAs (23):
- hsa-miR-23b-3p
- hsa-miR-205-3p
- hsa-miR-7-1-3p
- hsa-miR-130a-5p
- hsa-miR-190a-3p
- hsa-miR-23c
- hsa-miR-124-3p
- hsa-miR-520d-5p
- hsa-miR-1277-5p
- hsa-miR-8084
- hsa-miR-1-3p
- hsa-miR-23a-3p
- hsa-miR-4328
- hsa-miR-4516
- hsa-let-7b-5p
- hsa-miR-5011-5p
- hsa-miR-524-5p
- hsa-miR-4531
- hsa-miR-3924
- hsa-miR-651-3p
- hsa-miR-5703
- hsa-miR-4434
- hsa-miR-7-2-3p
